Relations of Saccharomyces cerevisiae ADH6 in curated interaction databases, through Pathway Commons

ADH6 interacts with NAB2 (BioGRID) [PMID 19840948]; NAF1 (IntAct) [PMID 14690591]; SLF1 (BioGRID) [PMID 22271760]; SSA1 (IntAct) [PMID 19536198]; SSA2 (IntAct) [PMID 19536198].